Organism: Caenorhabditis elegans
Source: Gene Ontology annotations
Aspect: biological process
Evidence codes: IMP mutant phenotype

Genes annotated directly (7):
- rpm-1 (E3 ubiquitin-protein ligase rpm-1): involved in, IMP PMID:19164707
- goa-1 (Guanine nucleotide-binding protein G(o) subunit alpha): involved in, IMP PMID:23072806
- jnk-1 (Stress-activated protein kinase jnk-1): involved in, IMP PMID:19164707
- pxn-2 (Peroxidasin homolog pxn-2): involved in, IMP PMID:20876652
- fsn-1 (F-box/SPRY domain-containing protein 1): involved in, IMP PMID:19164707
- ndk-1 (Nucleoside diphosphate kinase): involved in, IMP PMID:36278516
- efa-6 (Exchange factor for Arf-6): involved in, IMP PMID:26339988

Further genes annotated to more specific terms (1):
vhp-1

GO term: negative regulation of axon regeneration
Any process that stops, prevents, or reduces the frequency, rate or extent of axon regeneration.
Identifier: GO:0048681
Synonyms: down regulation of axon regeneration; down-regulation of axon regeneration; downregulation of axon regeneration
Parent terms: is a negative regulation of response to external stimulus; is a regulation of axon regeneration; is a negative regulation of neuron projection regeneration; is a negative regulation of response to wounding
Regulates: negatively regulates axon regeneration
Child terms with annotated genes: negative regulation of sprouting of injured axon (3)
